Organism: Mus musculus
Source: Enrichr library ENCODE Histone Modifications 2015
Set type: genes marked by a histone modification in a cell type, from ChIP-seq
Resource: http://genome.ucsc.edu/ENCODE/downloads.html

Genes (1999):
Kctd16 Gm6981 Phf19 Loricrin Dtx3l Kdm6a Prss50 Pgr15l Ang Gm9767 Lmod1 Aff1 Tm6sf1 Rbm46 Cdhr1 Mt2 Stk39 Prelid2 Efna5 Kyat3 Rasgrp4 Abcc3 Serinc5 Prkcd Rims2
Krt7 Sytl4 Tmem98 Cep170b Caskin1 Frs3 Gng10 Cdc14b Cyth3 Slc25a30 Atp8b2 Aebp1 Sct Scnn1g Phactr2 Shroom1 Cd37 Tmem267 Pld5 Gpr146 C77370 Homer2 Esr2 Cfap206 Fabp3
Dnaja4 Entrep1 Rapgef4 Mycl B230219D22Rik Col4a2 Tmem125 Deup1 Igfbp3 Meox2 Panx2 Plekhf1 Slc4a4 Adam11 Kif2a Ribc2 Col4a3 Atp10d Vps9d1 Mrc2 Il12rb2 Ednra Ube2e1 Zdhhc2 Golm1
Col9a3 Satb1 Sh2b2 Eif5a2 Trim14 Igfbp7 Sbspon Kcnq1 Aqp3 Oplah Nfil3 Plk5 Arhgef28 Glis2 Kcp Amigo1 Dapp1 Pgm5 Megf11 Dab1 E330013P04Rik Qrfpr 2310030G06Rik Zbtb41 Abcc1
Plaat5 Eci1 Rarg Gad2 Gipc2 Slc26a4 Gdf10 Hhipl1 Actrt3 Smarce1 Gabrg3 Itgb3 Cib2 Npas4 Stbd1 Ak4 Rtn4r Cdkl1 Kifc3 Atp11c Gca Slc52a3 Phyhipl Tgm1 Mgat5b
Slc60a1 Stk32a Cldn11 Mbp Gm20257 Wtip Col9a2 Rab11fip1 Smc1b Rcan2 F8a Nfe2 Mb21d2 Fam222a Fgf16 Far2 Fam135b Jhy Cd302 Fam53b Zfp579 Cav2 Nipal2 Cobll1 Sez6l2
Slco2a1 Cavin3 Slc7a4 Gnmt Otud7b Ripk4 Zic5 Carmil1 Spint2 Dtx3 Cldn3 Rabgap1l Rsl24d1 Gm266 Net1 Lrrc3 Pou2f3 Slc49a3 Vps13a Syt10 Hs6st3 Prnd Ccdc102a Tmem130 Ube2e3
Nr4a1 Taf9 Nmu Dpys Epha6 Lbx2 CK137956 Aldh1a3 Mbtps2 Fgf2 Tnfaip8l3 2610035F20Rik Stx11 Gpr156 Gldn Card19 Pcdhgb8 Ctnnal1 Ifngr2 Prkag2 Svep1 Amer3 Trhde Itga3 Bmper
Pak6 Snai3 Pax1dt Adamts14 Lpp Arhgef5 Cdc42ep2 Afdn Raet1a Casp7 Rbx1 Dcbld1 Efcab6 S100a11 Agfg1 Pltp Ccdc149 Pla2g4e Lvrn Il4ra Kcnj10 Mpped1 Grin3b Peli3 BC051628
Pcdhgb1 Mmp15 Phlda2 Cpt1a Dgkk Rictor Cdcp1 Acbd4 2210416O15Rik Sox3 Kcnip2 Card10 Pamr1 Malt1 Pctp Sdc3 Smpd5 Cwh43 Apbb1ip Trim15 Npb Larp1 Cntnap4 Abcb4 Kcnn2
Mettl9 Thbs4 Galnt3 Lims2 Gtf2a1l Ttc39a Atf7ip2 Rap1gap 4933421O10Rik 1810034E14Rik Cyyr1 Gprc5a Ntng1 Sack1g Usp31 Opcml Fads6 Fstl4 Lamc2 Stac Slc22a21 Slco4c1 Kcnj5 DBC1 Gm20063
Gem Pias2 Papln Acer2 Cfap100 Lbhd2 Ephx4 Entpd3 Zeb1 Eps8l2 Tcf15 Ndrg1 Tns1 Cxxc5 Hspb1 Terb1 Ankrd17 Gramd1b P2ry2 Papolb Sema3c Ferd3l Ccdc112 Phldb3 Fam131c
Ark2n Prr15 Cryl1 Zfp521 Lmtk2 Etv3 Abcb10 Acvr1b Mir1199 Dnaaf6 Ca8 Xkr6 Slc17a9 Large1 Adamts8 Procr Ybx2 Nav2 Tmem235 Col19a1 C2cd4a Syt2 Grm6 Vgll3 Slc22a3
Rab3d Bhmt2 Rnf135 Ramp2 Fgf10 Jmjd1c Smagp Nipbl Rasef Cdk6 Sec24d Tdh Cgref1 Epha1 Akap5 Mark1 Chrna4 Adrb3 Fam241b Frrs1l Fbln5 Tspan2 Garem2 Inf2 Slc25a20
Cfap90 Ryr1 Lrrc1 Sema6d A930001C03Rik Septin5 Gm16793 Eml3 Nrros Mroh5 AW011738 Crispld2 Foxj2 Mfsd12 Mir290a Ly75 Slc6a20a Ica1l Sgo2b Foxl1 Erfe Stat5b Slc35f3 Slc5a1 Abcb9
Gda Slc35d2 Lrrc15 Slc30a2 Gm9899 Klhdc8a Epas1 Palm3 Ereg Fbxl8 Prokr2 Kcnt1 Pacsin1 Dysf Kcnc1 Manba Gata5 Foxb2 Bsn Ccbe1 Fbp1 5730409E04Rik Hsd11b2 Cast Bora
Fdx1 Acer3 Swap70 Brf1 B020018J22Rik Flt3 Ankrd53 Cpeb1 Bicc1 Rxrg Fas Tmem200c Efcab14 St8sia6 Atcayos Bcat1 Nrp Tes Met Dgkd Slc1a6 Sp1 Nmbr Kcnk12 Tmem26
Pvalb Tomm20l Ccdc69 Tub Adamts19 Fndc3c1 Slc38a11 Dsc3 Prkcz Acss3 Prr5 Tnfrsf11b Iqsec3 Lnx2 Ccdc88c Ascl5 Mgarp Dmgdh Fam124a Arhgef1 Ptgr1 Arfrp1 Tmem255b Synpr Zfp768
Nap1l5 Sec31b Mex3a Lppos Adgrv1 Fam20b B3gnt3 Snx31 Slc5a8 Cidea Mfsd6 Cabp7 Atp12a Scgn Rgl3 Tesmin Galnt14 Asic1 Pfn3 Rap1gap2 Lgals3 Snta1 Exph5 Cul9 Ppp2r2c
Tamalin Adgre5 Slc4a5 Gm5878 Mapk12 Cacna1g Slc68a2 Tmem37 Atxn7l3 Septin8 Sost Cyp4f39 Jade2 Cgas Krtdap Nova2 Ocrl Ctbp2 Mbnl3 Cgn S100a13 Calb2 Anxa6 Nxn Fam241a
Atoh7 Tekt5 Mapkapk2 Guca1a Ube2r2 Gabbr2 Rbakdn Pcnx1 P2rx2 Echdc2 Mctp2 Sfrp4 Gpr4 Ppil6 Dok7 Mogat2 Hpse Top6bl Akip1 Necab3 Ddit4l Ahrr Ttll6 Osbp2 Cdc42bpg
Nanog Dap Adm2 Fndc3b 4732490B19Rik Otud3 Vwa1 Sft2d2 Abca5 Neurl1b Glud1 Cacna1e Pianp B230312C02Rik Kcnk10 Tnfrsf13c Vsx1 Parp4 Bcl2 Cdr2 Lingo4 Gsn Sox2 Nkd1 Mir3093
Hebp1 Ttbk1 Tmem51 Cxadr Prkd3 Drd2 Alox5 Wnt9a Gpr50 Cdkl2 Aph1c Ythdc2 Tfcp2l1 Rarb Wdr86 Gm13375 Klc3 Slc44a3 Gpr6 P2rx6 Zmym4 Fam184a Ttpa Plin5 Trib3
Hunk Fam78a Esrp1 Prtg Hap1 Trim6 Phlda3 P2rx5 Lrrc8b Prima1 Clasp2 2310034G01Rik Gins3 Wnt4 Lgalsl Ralgds Cdca4 Npw Rasa2 Yod1 Bend7 Tuba1c Itga1 Igf2bp2 Gpnmb
Bcam Slc35f4 Sema5a Nfu1 Mcam Pcsk9 Adad2 Dok6 Dock5 Fam78b Arap3 N28178 Adgrb2 Phospho1 Krt8 Ryk Syde1 Tulp4 Mirlet7i Alpk3 Gm20556 Podn Ddx20 Tmem51os1 Dkkl1
Slc4a11 Tmem165 Chmp4c Gjb6 Niban1 St8sia5 Fam81a Kcnj8 Tead3 Smoc1 Rps6kl1 Ckmt1 Egfem1 Obi1 Ctxn2 Tmem25 Ssbp3 Rgs7 Acan Tspan9 Acp6 Scg3 Fam163a Gabre Gna11
Cimip2c Pdk4 Prok2 Aatk Zfp618 Man2a1 Rasgrp1 Gmip Ppp2r5e Ephx3 Gjd2 Rimkla Smim1 Cblc Elf4 Rhog Tagln Itga4 Mcc Spata2l Mideas Tgm2 Kctd11 Pygl Rnase4
Akap19 Shank2 Ripor2 Selenom Fcsk Thpo Il10ra Vwa2 Plpp4 Megf6 Jph3 Pgap6 Ca13 Parva Fbxo2 Rbm43 Gpc1 Deaf1 Gabpb1 Hs6st1 Nsg1 Atp11b Grb14 Matk Cplx3
3830408C21Rik Pgbd5 Crabp1 Cnksr1 Wipf1 Dpy19l2 Ptpn18 Fibcd1 Entpd2 Gm5087 Polg Lhfpl4 4930444P10Rik 2310069G16Rik Grid1 Trabd2b Krtcap3 Zfp385c Cripto Reps2 Lhfpl5 Lrch2 Id1 Sema4c Marchf7
Gprc5c Slc6a2 Col8a1 Vstm2a Gm15706 Ap5b1 Mpzl2 Spaca1 BC030476 Ksr2 Spdyaos Clgn Zfp11 Tnfrsf8 Ccnjl Mc4r Kcnt2 Pomc Smarca1 Greb1 Atp1b1 Wdr72 Nfatc2 Mir219a-2 Pdzrn4
Fah Kpnb1 Nfkb1 Vdr Actn2 Shisal2b Mfsd6l Shcbp1l Mlkl Tshr LHFP St6gal2 Icam1 Tmem163 Mdga1 Lingo3 Tcerg1l Taf4b A330041J22Rik Lrmda Lrrc63 Ccdc122 Gypc Ccdc50 P4ha3
Tgfbr2 Eif4g3 Lrg1 Arid2 Pcdhac1 Ovol1 Cdo1 Lingo2 Fam229a Cybrd1 Nptx1 Grid2 Slc7a7 Plekhh1 Mtmr10 Vamp8 Tmem91 Mmgt2 Plxnc1 Npy4r Npffr2 Gpr83 Cltb Amotl1 Prkch
Gjb2 Cfap43 Pthlh C130074G19Rik Arhgap20 Glp1r 9530027J09Rik Ca10 Adam23 Cmklr1 Ca14 Ankrd29 Rhpn2 Slc6a4 Slc6a9 Syt14 Mir9-1 Nod2 Tal2 Klhl29 Sqor Ppp1ca Cftr Sbf2 Ankrd60
Sipa1l1 Ccser1 Epo Pon2 Cpeb3 H1f0 Smim13 Rflna D230030E09Rik Afg3l2 Aif1l Cacnb1 Nde1 Sobp Kif19a Hsf2 Disc1 Mob2 Slc29a4 Cdh6 Pou3f3 Evc Abcb1a Col4a1 Sbk1
Cadps2 Fbln7 Speg Lysmd2 Gfra1 Mmp17 9430021M05Rik Syn2 Mei4 Coxfa4l3 Efnb2 Pou3f2 B3gat2 Vstm2b Pygo1 TMEM28 Gkap1 Irf6 Irak3 Col7a1 Atp2b3 Cgrrf1 Il17ra Nup62cl Brpf3
Fam184b 4930467K11Rik Pde1b Aff2 Snx21 Sh3gl2 Jak3 L3mbtl4 Plau Esrrb Nkain1 Trpc5 Pkn2 Sox13 Ak5 Slc1a2 Ptbp3 Gpr176 Lyzl4 Cerkl Crygn Ago4 Ppp1r13l Cpn1 Plpp2
Wnt2b Nol4l Edn3 Amfr Chac1 Larp6 Col4a4 Gusb Tspan18 Iqcb1 Simc1 Atp2a3 Phox2b Epha8 Atp9a Ppp1r1b Zswim5 Ada Tmprss2 D030025P21Rik H2-Q4 Rab31 Il15 Rai14 Akap12
Slc26a5 Npy2r Twist2 Syde2 Gmds Chst11 Myo3a Adgrg2 Enpp1 Galnt7 Xylt1 Rhbdf1 Cspg4 Kcnh5 Myo5b Zfp804a Cacng5 Chdh Papss2 Zbtb8b Sypl2 Ctnna1 Dmtf1 Anxa5 Cdyl2
Slc41a2 Prss23 Sh3rf3 Map3k20 Dcdc2a Atp1a1 Pcdhga9 Fndc3a Acot12 Rgs22 Slc23a2 Lipg Prkaa1 Oprd1 Bst2 Col26a1 Vax2os Paqr9 Ptch2 Pgm1 Tyro3 Il1rapl2 Slc35g1 Ccsap Tmem45b
Chpt1 L1cam Arsj Gga3 Nsun7 Oxct2a Greb1l Dnajc12 Mapk8ip2 Pkhd1l1 Mixl1 Kcnma1 Diras1 Nog S100a10 Cdc50b Rasl10b Fkbp9 Cx3cl1 Ffar4 Nell1 Myd88 Lrat Rln1 Trpm6
Tmem52 St14 Kcnip1 Cxcl16 Fbxo11 Cyp2s1 Mansc1 Baiap2l1 Oxct2b Tmc5 C1ql1 Fbn2 Smpdl3b E030030I06Rik Slc2a3 Slc25a13 Capn1 Scn3b Insyn1 Tbc1d2 Ankrd28 Atp11a Mc3r Tmco4 Aard
Slc24a1 Gm11110 Cnn2 Mir291a Mgst1 Gm2061 Kcnj4 Celsr3 Col4a6 Acvrl1 Chchd10 Sh3pxd2a Strip2 Sestd1 Dock1 Stxbp6 Kdr Ahnak Heyl Lmo7 Fam114a1 Eif4e3 Tifa Ndufb9 Bmp2k
Nipal1 Loxl4 Cyp4x1 Gpm6b Them7 Sdk1 Rnf43 Ripply3 Tacr1 1700125G02Rik Ttc9 Zfp385a Col11a2 Anxa11 Sox18 Ier3 Pmp22 Ucp1 Rad17 Rad51ap2 Arsi Htr7 Bnc2 Gprc5b LOC100504608
Lypd4 B3gnt8 Emc9 Ttll3 Gal3st1 Npffr1 Prodh Ezr Kpna4 BC021891 Grm5 Acot5 Pou2af3 Parp12 Ccm2 Ttll8 Icosl Cux1 Gbx1 Apoe Cbx2 Chic1 Mzt1 Dip2a Lrrc75a
Ctnnd2 Esm1 Duoxa1 Eci3 Csmd3 Itpk1 Des Acbd7 Snx9 Ndrg2 Cpne8 Meiob Rasgrf2 Elfn2 Tert Fyb2 Aqp4 Ptprd Pcnx2 Pcdhac2 Alkal1 Efemp2 Nkx1-2 Gnai1 Ap1s2
Mir34c Dpp6 Dipk1c Git1 G630025P09Rik Sec14l2 Dgka Tmbim1 Tpm2 Dzip1 Stk26 Plagl1 Ccer2 Il10rb Tcp11 Slc2a10 Kis2 Lrrn2 H2-D1 E030013I19Rik Rnf144b Wwtr1 Dmc1 Wbp2nl Tlk1
Mybl1 Fem1al Mir574 Vps13b Il6st Fchsd2 Gins1 Itprid2 Cemip Rab11fip4 Lcp1 Btbd1 Pde11a Cda Prss12 Igsf21 Mesp2 Tbc1d1 Scube3 Rasgef1c Fzd4 Dapk2 Nme8 Aldh2 Batf3
Fhl2 Chrnb1 Npy5r Perp Zfp296 Rcan3 Mocos Dsp Padi2 Tmed8 Oser1 Arl5a Sult4a1 Mir1904 Mrpl20 Tuba8 Kcnh4 Lats2 Arf3 Htatip2 Zfp800 Usp10 Il20ra Rgl1 Il7
Caap1 Kcnd3 Spats2l 9030612E09Rik Spint1 Alox12b Prr16 Hck Ecel1 Htr2c Clmn Fmnl1 Sntb1 Zfp384 Rspo4 Vsir C1ql3 Cxcl2 Lemd1 Dnaaf3 Hs3st6 Plekho1 Klf15 Hpca Npy
Me3 Arpc1b Mir1897 Spred3 Pkdrej Clmb Tapt1 Ppp3cc Kirrel1 Ephb4 Slc8a3 Ppara Kcnj3 Catsperz Lrba Gja3 Ptpn9 Tnfrsf1a Nek5 Ifih1 Pcdhga7 Frem3 P3h2 Fgf17 Slc2a4
Kl Dop1b Map3k15 Bend6 Tshz3 Slc34a2 Cpm Tasor Kctd15 Evpl Rgs17 Rab19 Rreb1 Pawr Zfp319 Npepl1 Lacc1 Gpr101 Trpa1 Steap1 Klhl21 Vangl2 Fbxw4 Klf3 Fbxo17
Pid1 Otop1 Heg1 Ppic Shd Tc2n Crabp2 Scara3 Nppc Rilpl2 Gcgr Stard13 Abcb1b Sfrp1 Vsnl1 Lrrk1 Mmd2 Mpped2 Adap1 Pear1 Enpp2 Rap1a Notum Atp13a3 Anxa3
Ero1a Ptprt Nherf2 Sp7 Syndig1 Fnbp1 Celsr1 Gfra3 Pxylp1 Zkscan8 Sack1f Acsf2 Mllt1 Pakap Rel Maf Dpyd Wnt3a Hivep2 Elmo1 Rps6ka4 Me1 Thsd1 Spata18 Prrx2
Pkd1 Phactr3 Tjp2 Samd5 Nefh Ifi30 Igsf1 Ifngr1 Slc6a7 Hectd2 Paqr6 Enah Tpd52 Fbxo39 Sntb2 Marchf3 Plxdc1 Mdm2 Sun3 Etnppl Pgpep1l Slc60a2-ps1 H60b Tspo Gm16596
Gal Clvs2 Thrb Lrrc8e Lrp2 Pdgfd Pde4a Jak2 Khdrbs3 Tnfrsf23 Efna2 Sigirr Plod1 Stxbp2 Cped1 Bnc1 Msx2 Grip2 S1pr3 Adgrl3 Mier2 Myo6 Il6ra Arhgef15 Mrps7
Fam169a Cacna2d1 Plcd1 Mgll Sel1l3 Cep15 Etv4 Alox12e Meis3 Arfgef3 Mtag2 Fads3 Smoc2 Ugp2 Lrrc34 Arid1a Iqgap2 Sowahd Ak3 Atoh8 Rbm34 Slc12a4 Slc47a2 Vars1 H2-Q10
Atn1 Dmrtc2 Prr15l Gab2 Sema4f Adrb2 Sh3bp2 Mall Prickle3 Chn2 Syndig1l Ptchd1 Arap2 Ephx2 Sult2b1 Dmtn H2-L Snx13 Faap100 Tjp1 Map7 Ppp1r13b Scnn1a Layn Thap4
Sox30 Sgpp2 Pld6 Camkv Gjd2os Farp1 Mmp28 Dnaaf9 Pcdhga11 Pxdc1 Irf1 Adgrg6 Gpr45 Lypd1 Lhcgr Drap1 Chst2 Tcfl5 Pheta2 Kcnh6 Psmb9 Nt5c1a Plcb3 Rapgef1 Ace
Lrrd1 Gpr68 Tlr2 Zfp783 Cpxm1 Wif1 Tmem63c Tns3 Mab21l1 Ticam2 Sfrp2 Cntnap1 Nck2 Tmem121 Hes5 Sash1 Kifc2 Foxn2 Slirp 4833419F23Rik Zfp276 Nin Antxr2 Zc3h12a Itga11
Skap2 Fgfrl1 Scnn1b Gramd2b Kcnq5 4930520O04Rik Kctd19 Cebpa Nmnat3 Dennd3 Hspb8 Fermt1 Fbxl5 Myo10 Tmem171 Cdc42ep3 Bag3 Ncam2 Alkal2 Gpat3 Prune2 4930447C04Rik Nxph3 Cacnb2 Gm5089
Arhgap31 Trh Zcchc24 Adcy1 Tgfb1i1 Foxj3 Lama3 Srd5a2 Dpy19l1 Gpr27 Serpine2 Plbd1 Pik3ap1 Lad1 Pard3 Stk33 Alpk1 Slc16a9 Camkk2 Penk Adam12 Tatdn1 Mir5135 Rbpms 4931419H13Rik
Btc Dsg2 Ldlrad4 Slc7a10 Frmpd1 Retreg1 Aebp2 Mertk Ripply2 Spire2 Cracdl Ifitm10 Bbln Ppfibp1 Ntrk3 Ube2q1 Gatm Slc15a1 Lrrc75b Trim62 Cdh8 Rassf1 Slc10a4-ps Osbpl6 Cldn4
Cfap299 Itgav Alox15 5730522E02Rik Sox10 Acvr1c Arhgef16 Htr4 Rbpms2 Syt6 Atcay Lrrc23 3110070M22Rik Jag2 Kitl Stim1 Itpr2 Mmp2 Bcar3 Atp8a2 Dusp26 Slc35c1 Cyld Tead1 C2cd4b
Asns Celf3 Ncs1 Cnot6 Stox1 Ess2 Rigi Ehmt2 Syk Ccn3 Alkbh1 Htr1f Faim2 Trpm2 Steap4 Tmem123 Lrrc36 Syne2 Gpr12 Hcrtr1 MIR193 Ephb2 1810062G17Rik Col16a1 Myo1d
Smad9 Mtus1 Il1rap Phyhip Nfe2l2 Lrrk2 Kcnj6 Plcd3 Fhl3 Zc3h12d Kmt2c Zic2 Myt1l Bmp8b A730020E08Rik Naa30 Pgcka1 Vstm2l Nxph2 Flvcr2 Wnt8a Krtap17-1 Noto Rab37 Meis1
Rfx6 Stk10 Gli3 Ngb 9030404E10Rik Rab26 Cdk14 Ube2e2 Trpm3 Shisa9 Anxa4 Cpne5 Ephx1 Ell3 Kbtbd13 Smarcc2 Ppm1e Cers5 Calca Acot7 BC016579 Marchf11 Crip1 Cpne7 Pou4f2
Stard10 Pdgfra Ptpn14 Tubb6 Vipr2 Mcub Ric1 Rims4 Rassf6 Aifm3 4930599N23Rik Kcnq2 Dcaf12l2 Asb1 Lancl3 Scrn1 Cul3 Apobec3 Ssh3 S100a1 Shtn1 Shf Sall1 Slc6a3 Zdhhc1
Col1a2 Tnk1 Tsc22d2 Cyp4v3 Tppp L3mbtl1 Gnb4 Oprm1 Synpo2 Shisal2a Chad Nr4a2 Mtus2 Plxna4 Naa15 Ptchd3 Nmi Rftn1 Dipk1b Kirrel3 Dusp7 Slc30a3 Ppm1m Cutal Ch25h
Zfp933 Emilin2 Il13ra1 Gfod1 Cry1 Slc25a24 Prlhr Cyb561 F3 Chuk Kansl3 Mlph Loxl2 Dram1 Shroom3 C1qtnf2 Syt15 Cyp27a1 Irf7 Slc30a4 Ptgs2 Edar Msrb3 Fgf15 Elapor1
Acadl Syt9 Cmtm3 Cd34 Paqr5 Cdx1 Ralyl Cxcl1 Uaca Pcdhgb4 B3gnt9 Atl2 Calcr Fbxl16 Pcdhga10 Ube2q2 Pth2r B4galnt2 Dgki Pdpn Atp7b Wwc1 Tent5a Zeb1os1 Galnt6
Slc16a12 Arhgef40 Mcoln3 Pgf Ptgfr Kcnq3 Rapgef3 Psmb8 Glt28d2 Hs6st2 AI837181 Cdkn2c Dubr Mei1 Ankrd63 Snhg18 Msi2 Rarres1 Tor3a Kcnh1 Gas2l2 Rgs10 Insc Heatr5a Hecw2 Snx24
Mir203 Abcg4 Cacna1b Gsg1l Spmap2l Anks6 Fbxl7 Zfp185 Ano5 Tnfrsf10b Bik Cpne2 Ptprb Osmr Sfn Ube2j1 Slc13a5 Igfbp6 Tradd Nipal4 Srcin1 Ank Cys1 Slc6a11 Ppp1r36
Traf3 Dbndd1 Bambi Atp8b3 Calhm6 Tlcd2 Grm3 4930465K10Rik Rac3 Evc2 Tmem131 Gm11837 Spag9 H2-K2 Reep3 Tmem117 Slitrk1 Rad54l2 Dll1 Slc66a3 Tmod1 Reep6 Foxo1 Igfbpl1 1110032F04Rik
Sgk3 Zbtb1 Eif4ebp1 Fam89a Pfdn4 Arhgap28 Kcnh7 Hsf4 AI854703 Ddx43 Rrad Septin9 Lsr Slc22a4 Rps6ka1 Gata3os Cimip3 Inafm2 Slc30a9 Ptgs2os Pdlim4 Arhgap8 Hint1 Gm527 Bmp8a
Slc35a3 Cox4i2 Bicdl2 Acvr1 Ttc39b Plppr5 Kcnmb2 Usb1 Plekha2 Pcdhga4 Rara Onecut3 Crb3 Ptgfrn Prkag3 Col27a1 Sh3bgrl2 Gm12830 Atp8b1 Zfx Sh3bp4 Rhod Ccdc141 Pik3r5 Kcnh8 Elk3
Pld1 Zfp280d Rbm15b Cd274 Kcnab1 BC089491 Ppp1r14a Bmpr1a Slc16a14 Dock10 Mir152 Gstt2 Shisa6 Sh3rf1 A330040F15Rik Stambpl1 C030037D09Rik Ky Kif26b A930003O13Rik Pwwp2b Ccdc68 Gng13 Adamtsl3 Socs7
Gm19345 Ftx Upk3a Cpxm2 Zfp395 Taf3 Dusp2 Adss1 Pbx3 Fibin Rab6b Exoc6 Popdc3 Gpr3 Bhlhe23 Pcdha10 Fam20c Pdgfrl Snx2 Gabrq Itga5 Erbb3 Ankrd50 Cystm1 Abcc9
Cfl2 Niban2 Stx2 Trim58 Zfp609 Plaur Chst5 Cxcl5 Htr6 Npdc1 Rbm24 Bmi1 Dsc2 Irf8 Pm20d1 Mettl24 Synj2 1700001L05Rik Klhl15 Tmem63a Cnih3 B430212C06Rik Pde4dip Msc Gng4
Nrip3 Mfge8 Dlg1 Dennd2d Atxn1l Zfp488 Eif2b5 Pdha1 D630039A03Rik Rfk Shroom2 Hmcn1 Dusp16 D7Ertd143e Arhgef7 Cd24a Zfp9 Gprin1 Drd5 Bicdl1 Rasgef1a Tab3 Tfpi2 Gm5148 Trim25
Kbtbd11 Pros1 Ina Lrfn1 Nebl Grid2ip Gucy2e Tnfaip3 Usp44 Pcolce2 Tmem238 Qrfprl Wwc2 Plek2 Ttc7b Slfn9 Slitrk3 Gfi1b Cmtm8 Dmrt1 Matn2 Cdca7l

Set: H3K27me3 brain mm9
